Organism: Homo sapiens
Source: ChEA3 tissue library, circulatory
Content: genes co-expressed with the factor in samples of this tissue

Co-expressed genes (300):
ZNF662, ZNF660, RFTN2, ABHD18, ZBTB8A, ZNF713, CYP3A5, ZNF493, PTCHD1, RC3H1, PLEKHA3, TRIM13, PPM1K, RIC3, ACVR2B, XPNPEP3, CFAP251, CRPPA, RO60, CHST12, DR1, PIGM, PGBD4, TNRC6B, CEP43,
LRRC74B, FBXL20, GPM6B, ST8SIA1, SCIN, CA5A, VPS53, TMEM68, RUFY2, TOGARAM2, ETNK1, ZNF566, RSKR, PIAS2, KLLN, TRIM72, GSTO2, GATAD2B, ZBTB8B, ALG14, MAS1, GPLD1, EML6, ARIH1, ZFAND4,
PHACTR1, SCRG1, RAB12, ZNF273, ANKS4B, CFAP68, RP11-111M22.2, RP11-10O17.1, NAALADL2, MACC1, ZNF568, ZNF284, NCAM1, ZNF121, KLHDC1, FBXL17, ZNF665, RP11-484L7.1, PCDHGA8, SEPTIN14, ZNF385C, ZNF540, MLLT3, AC000367.1, ILDR2,
ZNF486, NCOA1, ZNF268, RP5-1198O20.5, ZNF826P, PHACTR3, PAN3, CAMK2B, MDM4, GANC, ETFBKMT, MOBP, CNNM2, RP11-231P20.2, VDAC1P8, NOVA1, DNMT3A, SPATA17, CDKL1, TMEM41B, PXYLP1, IBA57, ZNF462, ARK2C, CYP1A2,
CHDH, C12orf60, C3orf70, MARVELD3, RPP14, CTD-2521M24.4, GIPR, SLC25A45, CADM1, ATP1B2, LRRC57, DUSP19, FBXO48, GCNT3, ZNF345, EIF4E, NABP1, ZNF234, ASB8, BACH2, CTC-479C5.12, ZNF674, NPFFR1, STRN3, PROM1,
C2orf68, MEFV, C1orf167, SOX11, DNAL1, TMEM168, SLC4A1, LMO3, OPRD1, PATJ, EFNA5, ZNF333, EFCAB11, ZNF382, SLC30A4, RAPGEF4, PLA2G2D, XRRA1, PELI2, PRRG3, PPP3CA, TRAPPC2, CSF2RA, ZNF835, THRB,
MARCHF6, ZNF891, CARF, CNR2, ANKS1B, MTR, ABRAXAS1, FZD5, ZNF527, ANK3, SKIDA1, RIC8B, EPM2AIP1, PTGES3L, ZBED5, RP4-701O16.5, FOXL2NB, ONECUT3, MYO15A, TRMT9B, DENND2C, SUZ12P1, DCAF16, SPX, THAP5,
C16orf54, LGI1, GAN, TTYH1, TMEM33, MARCKSL1P2, TCEANC, PCDHB1, NANOG, CA5B, RPS6KA6, PLA2G4D, TMEM106B, CHST5, MRLN, PER2, RP11-111F16.2, BCORP1, SLITRK5, KLRK1, STYX, CPEB1, SCYL3, SDK2, R3HDM2,
METTL21A, PCDHB13, KLHL34, AMY2B, SLC30A7, TLK1, GPM6A, ANKRD22, ADNP, PLAG1, SENP7, RAP2C, SCN2B, YY1, TMEM144, SSTR2, PTAFR, ZNF383, SRGAP1, MARVELD2, WDR31, CICP27, AC010287.1, SLITRK1, ASB3,
KCNG4, ADD2, MRPL42, ADRB1, ABHD1, FRRS1L, RP11-503N18.5, PPIL6, KCNJ2, HYKK, RHOXF2B, SAG, GDAP2, AC008686.1, FGF23, RP11-94P11.3, DCLRE1C, LRRC19, FFAR2, FKBP9P1, VHL, KLHL33, LCMT2, MTHFD2P1, SENP5,
DMAC2L, MOGAT3, REEP3, RP11-496B10.1, RPL31P13, CRIPT, AC002429.5, NAPG, LUZP2, MCF2L2, SLC35F1, ECT2L, HLA-DQA1, TMEM266, FAM221A, GTF2IRD2, CCNB3P1, MSR1, UQCRHL, LDLRAD1, ZC3HAV1L, AC007040.11, PCDHGB8P, CACNA1A, PAQR7,
FAM76A, BROX, BMPR1B, CAMK1D, ZNF652, TTC19, CNEP1R1, ARHGEF26, TPM4P1, RIT1, ARHGAP44, RP11-185O21.1, PAQR8, TTC22, FOXP1, SLC24A4, PDZD7, DCAF4L1, SALL4, HOMER2, SLC15A1, BCL11A, GPR157, TCF24, RP11-358L22.2

Transcription factor: ZNF677 (zinc finger protein 677)
